# AC1N4RYA

Organism: Homo sapiens
Source: DSigDB
Evidence: PubChem bioassay activity

Targets (4):
- ATAD5 (ATPase family AAA domain containing 5): Potency 16.3601 uM
- BRCA1 (BRCA1 DNA repair associated): Potency 6.3096 uM
- GFER (growth factor, augmenter of liver regeneration)
- NPC1 (NPC intracellular cholesterol transporter 1): Potency 3.1623 uM
